Organism: Mus musculus (genes given as human orthologs)
Source: Harmonizome dataset MPO Gene-Phenotype Associations
Set type: phenotype
Association: gene-phenotype associations from phenotyping studies of knockout mice
Measurement: association by various assays depending on phenotype

Genes (83):
ABCC8, ACE, ADIPOQ, AKAP5, ALX3, ANXA7, BAD, BGLAP, BMAL1, CACNA1E, CADPS2, CARTPT, CDKAL1, CHGB, CHRM3, CISD2, CLOCK, COL5A3, CYB5R4, E2F1, EIF2S1, ERO1B, ESR2, FAM3B, FEM1B,
FFAR1, FKBP1B, FOXA1, GAL, GCK, GEM, GJD2, GLIS3, GLUD1, GPD2, GPER1, GPR68, HIPK3, HMGA1, HPRT1, IL6, INS, IRS1, KL, KMT2B, LEP, LEPR, LPIN1, LRP5, MAFA,
MAPK8, NAMPT, NKX2-2, NKX6-1, NNT, PASK, PBX1, PCSK2, PDX1, PFKM, PRKAA2, PRKCD, PRLR, RAPGEF3, RARRES2, RIMS2, RNF213, RPH3AL, RPS6, RPS6KB1, SAMD4A, SERTAD1, SGMS1, SLC30A8, SLC9B2,
SNAP25, SOX4, STXBP3, SYTL1, TCIRG1, TRH, UCN3, UNC13A

Gene list: decreased insulin secretion
reduction in the production or release of the hormone secreted by beta cells of the pancreas that promotes glucose utilization, protein synthesis, and the formation and storage of neutral lipids (Mammalian Phenotype Ontology, MP_0003059)
Link: http://www.informatics.jax.org/searches/Phat.cgi?id=MP:0003059
